TJAP1 (Homo sapiens): relations recorded in MSigDB transcription factor motif sets

TJAP1 has its expression controlled by E2F1; HSF2; MAZ; MEIS1; MYOD1; RELA; SP1; STAT1; STAT3; TAL1; TCF3; TCF4; YY1.